microRNA set: AURKAIP1
Species: Homo sapiens
Database: miEAA, NPInter precursor

microRNAs (2):
- hsa-mir-26a-1
- hsa-mir-421
